Organism: Homo sapiens
Source: DisGeNET, all sources
Class: Disease or Syndrome

Score below 0.1, mostly text-mined (38):
HFE, BCL2, ESR2, TGFB1, VEGFA, BLOC1S2, FAS, FASLG, ATF3, BAX, ZFP36L1, CASP3, CD44, COX8A, CSTA, ENG, ESR1, F13A1, F13B, FOXC2, HIF1A, SMAD7, MCC, MMP12, MMP13,
MPO, MYC, GADD45B, PGF, S100A8, SDC4, TGFBR2, TP53, NRP1, GLRX3, SLC40A1, LGR4, MIR34A

Disease: Varicose Ulcer
UMLS: C0042344
